Organism: Aspergillus nidulans FGSC A4
Source: Gene Ontology annotations
Aspect: molecular function
Evidence codes: IBA biological aspect of ancestor; IEA electronic annotation

Genes annotated directly (1):
- ANIA_06840 (uncharacterized protein): enables, IBA; IEA

GO term: hydroxyacylglutathione hydrolase activity
Catalysis of the reaction: an S-(2-hydroxyacyl)glutathione + H2O = a 2-hydroxy carboxylate + glutathione + H+.
Identifier: GO:0004416
Parent terms: is a thiolester hydrolase activity
